Organism: Mus musculus
Source: Gene Ontology annotations
Aspect: biological process
Evidence codes: IMP mutant phenotype

Genes annotated directly (1):
- Tgfbr2 (transforming growth factor, beta receptor II): involved in, IMP PMID:17050629

GO term: inferior endocardial cushion morphogenesis
The developmental process by which an inferior endocardial cushion is generated and organized.
Identifier: GO:1905317
Synonyms: ventral endocardial cushion morphogenesis
Parent terms: is a endocardial cushion morphogenesis
